regulation of multicellular organismal development
Rattus norvegicus, Gene Ontology annotations

Any process that modulates the frequency, rate or extent of multicellular organismal development.

Identifier: GO:2000026
Parent terms: is a regulation of developmental process; is a regulation of multicellular organismal process
Regulates: regulates multicellular organism development
Child terms with annotated genes: regulation of epithelial cell differentiation (197); regulation of skeletal muscle tissue regeneration (18); regulation of embryonic development (83); regulation of hair follicle development (21); regulation of nervous system development (566); regulation of heart growth (105); regulation of cartilage development (75); regulation of biomineral tissue development (107); regulation of vasculature development (391); regulation of bone development (11); regulation of lactation (21); regulation of hemopoiesis (439); regulation of epithelial tube formation (9); regulation of female gonad development (9)
Aspect: biological process
Further genes annotated only to more specific terms: 1634
Evidence codes: IEA electronic annotation

Genes annotated directly: involved in, IEA (22):
- Bmp6 (bone morphogenetic protein 6)
- Ccn1 (cellular communication network factor 1)
- Il34 (interleukin 34)
- Pik3cd (phosphatidylinositol-4,5-bisphosphate 3-kinase, catalytic subunit delta)
- Bmp2 (bone morphogenetic protein 2)
- Tnn (tenascin N)
- Sema3g (semaphorin 3G)
- Sema3e (semaphorin 3E)
- Bmpr2 (bone morphogenetic protein receptor type 2)
- Sema3d (semaphorin 3D)
- Sema3b (semaphorin 3B)
- Zbtb16 (zinc finger and BTB domain containing 16)
- Sema3a (semaphorin 3A)
- Shh (sonic hedgehog signaling molecule)
- Add1 (adducin 1)
- Ihh (Indian hedgehog signaling molecule)
- Runx2 (RUNX family transcription factor 2)
- Bmp7 (bone morphogenetic protein 7)
- Runx1 (RUNX family transcription factor 1)
- Prkca (protein kinase C, alpha)
- Lif (LIF, interleukin 6 family cytokine)
- Runx3 (RUNX family transcription factor 3)
